Relations of Homo sapiens GLT6D1 in MSigDB transcription factor motif sets, through Pathway Commons

GLT6D1 has its expression controlled by ATF3.